# HES5 (hes family bHLH transcription factor 5)

Organism: Homo sapiens
Source: ChEA3 tissue library, adipose
Content: genes co-expressed with the factor in samples of this tissue

Co-expressed genes (300):
ID1, SOX18, NHERF2, TCF15, GIMAP1-GIMAP5, SPNS2, AVPR2, RP11-81M19.3, KANK3, PTP4A3, LFNG, SLC2A4RG, PALM, MAP3K11, SH2D3C, TCIM, CITED4, RASIP1, FAM167B, LYL1, KIF26A, RNPEPL1, RARRES2, VWA1, RNF208,
HOXC12, CRIP2, BOK, FOXS1, VEGFB, CIMAP1D, GJA4, BCAM, TMEM204, TRIM47, TINAGL1, C2CD4C, JAG2, CCM2L, NPDC1, LOC440461, MAP1LC3A, CLEC14A, KLF2, MMP15, TNFRSF4, LRRC10B, EPHB4, AGPAT2, TMIE,
SIGIRR, EGFL7, ADIRF, ZNF358, RAB11B, TRIR, PNMA8B, ARL8A, ZBTB7B, H1-10, AVP, NRARP, SELENOW, USF2, DHH, MOB2, PPP1R14A, CHCHD10, C16orf86, SPSB3, TNFSF12, TNFRSF18, GET4, CXCR5, CLEC3B,
CEBPA, DLL1, ACBD4, TLE2, SLC12A7, HCG4P11, DAB2IP, GPX4, CLDN5, ZFTRAF1, RAMP2, SYNGR2, CDK2AP2, DDAH2, EGLN2, INKA1, CX3CL1, SYCE1L, LZTS2, MAP3K10, GPX1, HSPA12B, SDR39U1, PIM3, MAF1,
POLR2E, PKN3, ASPNAT, JUND, GRAMD4, UCKL1, EXOC3L1, MEOX1, ICAM2, WNT11, TESK1, AC255361.1, NXNL1, DNAJB2, GAS2L1, DGAT1, EFNB1, TLE5, RP11-229P13.27, LRRC55, GATA3, HLA-F, JUP, SOD3, EHD1,
RAMP3, ID3, TSPAN4, FRS3, PRR14, LIPE, TFEB, RALY, FLOT1, LRP3, CDC37, RBM42, LIME1, ADM5, MARCHF2, IL3RA, MYOC, CASKIN2, YPEL3, RBP4, CHADL, RRAS, RP11-685B14.3, HSPB1, ERF,
MMEL1, HAPLN2, ARHGEF4, ECHDC3, ATP5F1D, PAXX, RFNG, ATP6V0E2, GLI4, CDKN1C, PNPLA2, SEMA3F, POMC, IRX2-DT, UNC119, TBKBP1, DECR2, NDUFB7, POLR2L, OCEL1, COXFA4L2, CPTP, MRPL38, PPP1R16A, ABHD17A,
ZNF768, BCL6B, PPP2R5B, RHOXF1, CCDC124, HSPB2-C11orf52, FAM89B, KIFC3, C1QTNF4, PPP1R12C, TAMALIN, GPR146, KLF14, ZNF467, ZBTB46, TMEM259, CFD, RELA, ESAM, LIMS2, NDUFC1, ZDHHC8, PPP1R1A, STK40, ZFYVE21,
MMP28, PYGM, MRPL41, DPP7, FATE1, TCEA2, SH3GLB2, COQ8A, GTPBP6, BAD, CKB, CCDC61, MMP24OS, PHF1, FAM50B, RASSF10, PRR5, PACS2, TOLLIP, INF2, ECRG4, INPP5E, NR1H2, TRAF2, ZNF865,
GIPC1, ZNF524, PXDC1, CIMAP1B, ADRA2A, SSBP4, TMUB1, RXRA, NME3, RP11-53M11.5, ARRDC1, N4BP3, ANGPTL8, STUB1, CCDC106, REPIN1, LRP5, RP4-583P15.15, SAMD1, YBX2, IQSEC3, TUSC2, GJC2, TRIP10, NDN,
FAM178B, PYROXD2, LTBP4, SF3A2, TPPP3, GSDMD, ARL2, SCARF1, CDC42EP1, TAF10, CPLX1, CST3, ABCD1, GSC, ZNF385A, GNAI2, MAPRE3, NME4, KIFC2, NAPA, CCS, CDK11B, TNIP2, GNPTG, CYB5R3,
TNK2, FAM156B, CBX2, ZNF703, PNMA6A, ZFPL1, COX4I2, CRELD1, ADRA2C, C1orf35, LRRC61, CTBP1, CENPB, SMIM1, NOXA1, PDGFB, TMEM88, FAAP20, APLNR, TSR3, ZNF219, HOXC9, SLC2A8, SCGB3A1, ITPK1
